Organism: Homo sapiens
Source: Harmonizome dataset COSMIC Cell Line Gene CNV Profiles
Set type: cell line
Association: gene-cell line associations by copy number variation of gene across cell lines
Measurement: copy number variation by microarray

High copy number (6):
IGHG1, IGHE, IGHD, ADAM6, FAM30A, LINC00226

Low copy number (1):
- BTNL3 (butyrophilin like 3)

Gene set: SNB75
Human glioblastoma cell line. (BRENDA Tissue and Enzyme Source Ontology, BTO_0004222)
